Organism: Caenorhabditis elegans
Source: WormEnrichr library GO Biological Process GeneRIF Predicted zscore
Set type: genes predicted for the term from their co-expression with genes already linked to it

Genes (200):
acer-1, acl-12, acl-4, acs-17, acs-19, acy-4, aex-1, akap-1, alx-1, ampd-1, asp-6, atfs-1, azin-1, B0303.11, B0403.3, B0546.3, bath-44, bre-3, brp-1, btbd-10, C06B3.6, C07E3.3, C15H9.4, C18B2.4, C26D10.6,
C34B4.2, C34F6.10, C44H9.5, camt-1, catp-3, catp-7, CC8.2, cebp-1, cest-26, clc-25, clh-1, clp-4, cpna-1, cyld-1, cyp-33C7, D2030.2, daf-5, dkf-2, drh-2, dyn-1, eat-6, egl-10, egl-4, egl-8, emb-8,
F11A5.9, F15B9.6, F17C11.11, F17H10.1, F19B2.5, F20D1.3, F21D12.3, F25B5.3, F25E5.8, F26A3.4, F28C1.3, F31F7.1, F32B5.6, F37C4.5, F40F8.5, F41C3.2, F45D3.4, F46G10.2, F53C11.5, faah-2, fat-2, fat-3, fat-5, fat-6, frm-10,
frpr-5, fshr-1, gcy-28, gldi-2, gln-3, gon-2, gpcp-1, gpdh-2, gpdh-3, H18N23.2, hda-4, hif-1, hir-1, hsp-1, hsp-43, htrl-1, hum-1, igeg-1, ipla-2, ipla-7, jun-1, K09E9.1, kcc-2, kgb-2, kin-1,
klf-1, klp-4, kola-4, kola-5, lfe-2, lip-1, lys-7, M01H9.3, mak-1, math-27, math-3, mbl-1, mca-3, mef-2, mnk-1, mop-25.1, msi-1, nceh-1, ncr-1, nhr-27, nhr-5, nhr-6, nhr-88, nhx-4, nipi-3,
nkb-1, npr-28, nte-1, nxf-1, oaz-1, ogdh-1, par-1, pck-2, pde-2, pde-4, pgm-1, pgp-11, pitr-1, pkc-1, pkg-2, pnk-1, pod-2, pqn-92, prel-3, prk-1, ptr-24, ptr-8, pyc-1, R08F11.1, R11F4.1,
R31.2, rabx-5, rege-1, ret-1, rme-1, rop-1, rskn-2, saeg-1, scav-2, scpl-1, scrm-1, skn-1, slc-17.4, slfl-5, sma-10, sma-4, sms-1, swt-1, swt-6, T02C5.1, T04C9.1, T07E3.3, T12A7.2, T19D12.2, T27F6.8,
tat-1, tax-6, tbc-14, tent-5, tps-1, tps-2, tre-2, tub-2, ugt-41, unc-11, unc-23, unk-1, vhp-1, W01F3.2, wdr-23, Y113G7B.14, Y32F6A.5, Y47G6A.5, Y4C6B.2, Y69H2.3, Y73B6BL.31, Y9C9A.16, ZK1055.6, ZK1290.5, ZK470.2

Gene list: cellular lipid catabolic process (GO:0044242)
